Organism: Aspergillus nidulans FGSC A4
Source: Gene Ontology annotations
Aspect: biological process
Evidence codes: IBA biological aspect of ancestor; IEA electronic annotation

Genes annotated directly (2):
- ANIA_06228 (uncharacterized protein): involved in, IBA
- ANIA_06067 (translation initiation factor eIF5): involved in, IEA

Further genes annotated to more specific terms (3):
ANIA_07321 cpcC ded1

GO term: negative regulation of translational initiation
Any process that stops, prevents, or reduces the frequency, rate or extent of translational initiation.
Identifier: GO:0045947
Synonyms: down regulation of translational initiation; down-regulation of translational initiation; downregulation of translational initiation
Parent terms: is a regulation of translational initiation; is a negative regulation of translation
Regulates: negatively regulates translational initiation
Child terms with annotated genes: negative regulation of translational initiation in response to stress (3); negative regulation of cytoplasmic translational initiation (1)
